GALNT12
Homo sapiens, miEAA, NPInter mature

microRNAs (30):
hsa-miR-429 hsa-miR-200b-3p hsa-miR-513a-3p hsa-miR-148b-3p hsa-miR-424-3p hsa-miR-181b-5p hsa-miR-569 hsa-miR-451a hsa-miR-7-1-3p hsa-miR-618 hsa-miR-148a-3p hsa-miR-629-3p hsa-miR-670-3p hsa-miR-497-3p hsa-miR-15a-3p hsa-miR-664a-3p hsa-miR-195-3p hsa-miR-7-2-3p hsa-miR-323a-3p hsa-miR-16-1-3p hsa-miR-1208 hsa-miR-4287 hsa-miR-181d-5p hsa-miR-582-3p hsa-miR-3065-3p
hsa-miR-29a-3p hsa-miR-15b-3p hsa-miR-548g-3p hsa-miR-452-3p hsa-miR-495-3p
